Gene list: amnion epithelial cell
Species: Homo sapiens
Database: Harmonizome dataset TISSUES Text-mining Tissue Protein Expression Evidence Scores
Set type: tissue
Association: protein-tissue associations from automated text-mining of biomedical literature
Measurement: association by text-mining

Genes (231):
CCNF, HLA-G, SMARCA1, AQP8, AQP3, HSD11B1, IL1RAP, DEFB104B, PTGS2, PTGES, SERPINH1, NANOG, HYI, PTGES3, FZD9, PLIN3, NEFM, PLA2G4A, IVL, FN1, SOX2, KRT14, FGF6, SFTPC, TTPA,
TERT, IL1B, DUT, HLA-C, PGAM1, PTK2, OXTR, THY1, MMP9, KRT3, SERPINB2, FGF7, BAG3, TNFRSF14, IL6, MIR145, NR3C1, NAMPT, MMP1, LOX, IGFBP6, CD44, TP63, PLIN2, FSD1,
NES, PKNOX1, IFNA1, LTBR, HMX1, REV3L, HLA-A, HMGB3, EIF3K, ABCG2, GDF15, CAMK2B, HLA-E, ECE1, CHKB, CDK10, SLPI, IL4, ANXA3, OXT, PLIN1, PTPA, EIF3H, DSP, MTA3,
CXCL8, KAT5, CD38, CHPT1, KLF4, GPR132, DAZL, PCYT1B, RELB, CXCR5, NTF3, FLT3, CDK5R1, CD34, GADD45A, MTNR1A, CEPT1, TLR6, GAB1, PDCL2, EIF2AK1, CD3G, SMPD1, MMP2, BCL6,
DEFB103A, SOX17, ARSH, PMCH, KITLG, MTNR1B, EGFR, TLR10, HOXB8, TNFRSF9, LYL1, LY9, IL3, SOS1, EPO, IL7, BACH2, UCHL3, DEFB103B, GDF9, CD70, CD40, H2AX, BDNF, CARM1,
CNTN1, TGFBR2, PARP1, TGM1, SOCS3, SYCP3, PSIP1, BCL2, STYK1, ACTG2, STAT5A, CXCL12, EIF2AK4, SYK, CD27, ETV1, PTPRC, CD59, TGFBR1, AICDA, FCER1G, IFNB1, CSTA, ITLN1, PCYT1A,
SLC35B2, TNFSF10, B2M, HBB, TGFB1, SNAI1, ACTA2, PTPRN2, CD9, PITX3, KLF1, ACP2, IL2, ACVR2A, TCF12, ACVR1B, RAG1, CNTF, GJB2, STAT1, IGHV4-39, IL7R, RAD50, TNF, RAG2,
PHGDH, DLL1, CD4, ALPG, ALPL, ALPP, CYP1A1, TP53, IFNL2, IFNL1, DGAT1, BTC, POU5F1, RUNX1, ZP3, ALB, TCF4, PTGDS, FLT1, KRT7, A1BG, IL21, AURKA, RAF1, RAB27A,
CD200, IL21R, SMPD2, SRC, GRK2, ID3, IFNL3, CD40LG, MATK, ARHGEF1, CRK, UMOD, CX3CL1, PPP2CA, CD55, PROM1, LIG3, NOTCH2NLA, TGFB3, CCN1, NOTCH2, MMUT, FGF2, NOG, CDH1,
KRT19, TLR1, PSMA7, GDNF, CSF2, MGAM
